GO term: methyl-branched fatty acid metabolic process
Species: Rattus norvegicus
Database: Gene Ontology annotations
Description: The chemical reactions and pathways involving methyl-branched fatty acids, aliphatic monocarboxylic acids with methyl branches on the main chain.
Identifier: GO:0097089
Synonyms: methyl-branched fatty acid metabolism
Parent terms: is a fatty acid metabolic process
Child terms with annotated genes: phytanic acid metabolic process (2)
Aspect: biological process
Evidence codes: IDA direct assay; IEA electronic annotation; ISO sequence orthology

Genes annotated directly (3):
- Hacl1 (2-hydroxyacyl-CoA lyase 1): involved in, IDA PMID:10468558; ISO
- Phyh (phytanoyl-CoA 2-hydroxylase): involved in, IEA; ISO
- Slc27a2 (solute carrier family 27 member 2): involved in, ISO

Further genes annotated to more specific terms (1):
Abcd3
